Organism: Caenorhabditis elegans
Source: WormEnrichr library GO Biological Process GeneRIF
Set type: genes linked to the term through PubMed papers that mention both

Genes (48):
agef-1, apa-2, arf-5, ccm-3, cebp-1, ced-3, ced-4, ced-9, cmk-1, dpy-26, dpy-27, dpy-28, dsh-2, egl-1, egl-19, egl-43, fos-1, fzr-1, gck-1, glr-1, kgb-1, let-23, let-7, lgl-1, lury-1,
mig-10, mig-5, mom-5, ncap-1, nipi-3, nlg-1, npr-22, sas-5, skn-1, slo-1, slo-2, smcl-1, sorf-1, sorf-2, sys-1, tom-1, unc-101, unc-13, unc-18, unc-2, unc-5, wdr-23, zfp-1

Gene list: negative regulation of cellular process (GO:0048523)
